# cardiac jelly development

Organism: Sus scrofa
Source: Gene Ontology annotations
Aspect: biological process
Evidence codes: IEA electronic annotation

The process whose specific outcome is the progression of cardiac jelly over time, from its formation to the mature structure. The cardiac jelly is an acellular gelatinous matrix secreted by the myocardium and plays a central role in the septation of the heart.

Genes annotated directly (1):
- BMP2 (bone morphogenetic protein 2): involved in, IEA

Identifier: GO:1905072
Synonyms: heart cardiac jelly development
Parent terms: is a tissue development; is a animal gross anatomical part developmental process; part of heart development
